Organism: Homo sapiens
Source: DGIdb

Targets (6):
- ALDH1A1 (aldehyde dehydrogenase 1 family member A1): DTC
- NFE2L2 (NFE2 like bZIP transcription factor 2): DTC
- NR3C1 (nuclear receptor subfamily 3 group C member 1): DTC
- RORC (RAR related orphan receptor C): DTC
- TRPA1 (transient receptor potential cation channel subfamily A member 1): activator; GuideToPharmacology
- VDR (vitamin D receptor): DTC

Compound: OMEGA-CHLOROACETOPHENONE
